chloride transmembrane transporter activity
Xenopus laevis, Gene Ontology annotations

Enables the transfer of chloride ions from one side of a membrane to the other.

Identifier: GO:0015108
Synonyms: chloride ion transmembrane transporter activity
Parent terms: is a monoatomic anion transmembrane transporter activity
Child terms with annotated genes: chloride channel activity (36); chloride:monoatomic cation symporter activity (18); chloride:proton antiporter activity (3); chloride:bicarbonate antiporter activity (1)
Aspect: molecular function
Evidence codes: IEA electronic annotation; ISS sequence or structural similarity

Genes annotated directly (1):
- cftr.L (cystic fibrosis transmembrane conductance regulator L homeolog): enables, ISS

Genes annotated directly: enables, IEA (6):
- clcn5.L (chloride channel, voltage-sensitive 5 L homeolog)
- clcn3.S (chloride channel, voltage-sensitive 3 S homeolog)
- clcn2.S (chloride voltage-gated channel 2 S homeolog)
- clcn6.L (chloride channel, voltage-sensitive 6 L homeolog)
- clcn3.L (chloride channel, voltage-sensitive 3 L homeolog)
- clcn7.L (chloride channel, voltage-sensitive 7 L homeolog)

Further genes annotated to more specific terms (49):
clca1.2.L, ttyh3.L, glra3.S, slc6a1l.S, gabrb1.L, ttyh1.S, slc6a1.S, best1.L, XB5799637.L, pacc1.L, slc12a5.L, glrb.S, slc12a9.L, glra3.L, gabrb2.L, slc12a2.S, slc12a3l.S, gabrb3.S, clca1.L, slc12a2.L, slc12a4.L, ttyh3.S, glra2.S, cftr.S, ttyh1.L,
best2.S, slc6a4.S, slc12a6.S, glra2.L, slc6a4.L, slc12a8.L, best2.L, slc6a3.S, clca3p.L, slc12a4.S, glrb.L, slc17a7.S, slc4a9.L, abcc4.L, clca3p.S, clca1.3.L, slc6a2.S, ttyh2.S, best4.L, clca4.L, slc12a5.S, slc12a1.L, best3.L, slc6a12.L
